Organism: Homo sapiens
Source: ChEA3, Enrichr query co-occurrence library
Content: the 300 genes that most often appear with the factor in gene lists submitted for enrichment analysis

Co-occurring genes (299):
EGR1, BHLHE40, JUN, FOS, CCN1, CCN2, CCND1, THBS1, PHLDA1, MYC, GJA1, DUSP6, PXDN, CDKN1A, KLF4, SOX4, LRIG1, ZFP36L1, FN1, GATD3, SDC4, COL1A1, CD44, DDIT4, AURKB,
ID1, ID3, CXXC1, TGFB2, IGFBP5, CNTN1, VIM, SERPINE1, NCOA3, CLU, TIMP3, EFNB2, IER3, DDR2, VCAN, SERPINE2, TNC, SGK1, IGFBP3, ENC1, HOOK2, EGFR, ATF3, ID4, JUNB,
VEGFA, DUSP4, CCND2, ID2, GDF15, PMEPA1, KLF6, TGFBI, EMP1, RUNX1, DUSP12, NR2F2, JAG1, TXNIP, COL4A1, NFIB, DLEC1, CXCL10, NRP1, WNT5A, SPARC, PLK2, CYP1B1, TINAGL1, MT2A,
FOXC1, COL5A1, PLPP3, SOX2, BTG2, COL1A2, ERRFI1, RND3, CAV1, EFEMP1, CITED2, ADAMTS1, RGS2, MAFB, CCL2, EDN1, PTGS2, TPM1, DUSP5, SFRP1, ITGA6, MLF2, SMAD3, KLF5, NR4A2,
CXCL12, ADM, KRT18, ARL4C, SLC1A3, SERPINB8, INHBA, GADD45B, PRNP, CEBPB, HMGA2, NDRG1, FGFR2, GADD45A, PLAU, IRS2, TNFRSF12A, BCL6, PLAT, EGR2, LPAR1, SPRY2, COL4A2, TGM2, HBEGF,
PCDHB16, FGFR3, RHOB, EPHA2, ANXA2, ANXA1, ZFP36, COL3A1, ALDH1A3, ADGRG1, FGFR1, FZR1, NFIA, PTP4A3, ATP1B1, CD9, MAF, LGALS3, TM4SF1, HSPB1, FAT1, TRIB1, ETS1, FHL2, CDH11,
SEMA3C, THBS2, ZFP36L2, FST, MAFF, LOXL2, AHNAK, VCAM1, CEBPD, EPAS1, TNFAIP3, CADM1, SULF2, TIMP1, PRSS23, CSTB, NOTCH1, NT5E, PXMP2, CPE, SLC2A1, GEM, FBN1, DPYSL2, MARCKS,
LAMC2, FOSL2, HMOX1, SOCS3, TGFBR2, GAS1, SNAI2, SMIM29, DHRS3, SERPINH1, PTN, BMP2, SLC7A11, HHAT, FOSL1, ANXA3, AKAP12, PSAT1, LOX, HTRA1, APOE, LIF, DSP, SMAD7, ANGPTL4,
CD24, BTG1, PMAIP1, FSTL1, PLOD2, ITM2C, IRS1, NUPR1, LCN2, HOOK1, SLC38A1, ITGB8, EFNA1, PALLD, CLDN1, PPARG, MGP, VSIG2, FOSB, INHBB, IGFBP4, KRT8, GATA3, DCN, PBX1,
HSPB8, CAMK2N1, ACTA2, GPRC5A, CNN3, NTRK2, SDC1, PIK3R1, SULF1, ABCA1, C3, TCF7L2, CXCR4, STC1, LGALS1, SLIT2, NR2F1, NEDD9, DPYSL3, COL6A1, MEIS2, ITGA2, BASP1, COL12A1, LUM,
MEIS1, RRM2, DKK1, MEST, MMP2, CDH2, GSN, ALCAM, LTBP1, TRIB2, CELSR1, BCL2, KCTD12, PDGFRA, EGR3, TBX3, ELF3, KRT19, TGIF1, S100A6, TAGLN, GADD45G, GPNMB, MKI67, PRRX1,
FOXO1, TOP2A, GATA6, STC2, FADS1, LGALS3BP, CCDC80, ETS2, SPRY4, NFKBIA, APP, HIF1A, DDAH1, S100A10, MECOM, STAT3, MGST1, TNS3, COL5A2, PDGFC, EPHA4, IGF1R, IFITM3, SOX11

Transcription factor: SOX9 (SRY-box transcription factor 9)
